CYCLOTHIAZIDE
Homo sapiens, Harmonizome dataset DGIdb Drug Targets 2026

Link: https://dgidb.org/results?searchType=drug&searchTerms=CYCLOTHIAZIDE
Set type: drug
Association: protein-drug associations by data aggregation and curation
Measurement: association by data aggregation

Genes (8):
FXYD2, SLC12A3, CA2, GRIA4, GRIA3, GRIA1, GRIA2, RECQL
